# Ditiocarb

Organism: Homo sapiens
Source: Enrichr library IDG Drug Targets 2022
Set type: protein targets of a drug or compound
Resource: https://drugcentral.org/

Genes (10):
CA4, CYP2E1, CA9, EHMT1, GSDMD, CA13, CA2, CA12, EHMT2, CA1
